Organism: Aspergillus nidulans FGSC A4
Source: Gene Ontology annotations
Aspect: biological process
Evidence codes: IEA electronic annotation

Genes annotated directly (1):
- ANIA_00103 (uncharacterized protein): involved in, IEA

GO term: positive regulation of double-strand break repair via nonhomologous end joining
Any process that activates or increases the frequency, rate or extent of double-strand break repair via nonhomologous end joining.
Identifier: GO:2001034
Synonyms: positive regulation of NHEJ
Parent terms: is a positive regulation of double-strand break repair; is a regulation of double-strand break repair via nonhomologous end joining
Regulates: positively regulates double-strand break repair via nonhomologous end joining
